Organism: Rattus norvegicus
Source: miEAA, Cellular miRNAome Highly expressed mature

microRNAs (9):
rno-let-7c-5p, rno-let-7f-5p, rno-miR-100-5p, rno-miR-205, rno-miR-21-5p, rno-miR-22-3p, rno-miR-222-3p, rno-miR-27a-3p, rno-miR-92a-3p

microRNA set: Highly expressed in Keratinocyte neonatal
